# endoplasmic reticulum-endosome membrane contact site

Organism: Bos taurus
Source: Gene Ontology annotations
Aspect: cellular component
Evidence codes: IBA biological aspect of ancestor; IEA electronic annotation

A contact site between the endoplasmic reticulum membrane and the endosome membrane.

Genes annotated directly (6):
- TCAP (titin-cap): located in, IEA
- TMCC1 (transmembrane and coiled-coil domain family 1): located in, IEA
- LOC132345653 (STARD3 N-terminal-like protein): is active in, IBA
- OSBPL10 (oxysterol binding protein like 10): is active in, IEA
- PDZD8 (PDZ domain containing 8): is active in, IEA
- OSBPL1A (oxysterol binding protein like 1A): is active in, IEA

Identifier: GO:0140284
Synonyms: ER-endosome membrane contact site
Parent terms: is a endoplasmic reticulum-endolysosomal membrane contact site
